dermatitis herpetiformis
Homo sapiens, Rat Genome Database disease ontology annotations

Rare, chronic, papulo-vesicular disease characterized by an intensely pruritic eruption consisting of various combinations of symmetrical, erythematous, papular, vesicular, or bullous lesions. The disease is strongly associated with the presence of HLA-B8 and HLA-DR3 antigens. A variety of different autoantibodies has been detected in small numbers in patients with dermatitis herpetiformis.

Identifier: DOID:8505
Synonyms: dermatosis herpetiformis; Duhring's disease; Duhring disease
Parent terms: is a autoimmune disease of skin and connective tissue; is a vesiculobullous skin disease
Evidence codes: IAGP association of genotype and phenotype; IDA direct assay; IEP expression pattern

Genes annotated directly (4):
- ELN (elastin): IDA PMID:8256113
- LTA (lymphotoxin alpha): IAGP PMID:7914110
- TNF (tumor necrosis factor): IAGP PMID:7914110
- VEGFA (vascular endothelial growth factor A): IEP PMID:7738351
